# Hermansky-Pudlak syndrome 6

Organism: Mus musculus
Source: Alliance of Genome Resources disease annotations
Evidence codes: IEA electronic annotation; TAS traceable author statement

A Hermansky-Pudlak syndrome that has material basis in homozygous or compound heterozygous mutation in the HPS6 gene on chromosome 10q24.

Associated genes (1):
- Hps6 (HPS6, biogenesis of lysosomal organelles complex 2 subunit 3): implicated, TAS (Hps6<ru-6J>) PMID:12548288 | implicated via orthology, IEA based on HPS6 (Hsa)

Identifier: DOID:0060544
Synonyms: HPS6; HPS6-RELATED CONDITION; HPS6-RELATED DISORDERS
Parent terms: is a Hermansky-Pudlak syndrome
